Organism: Mus musculus
Source: SMPDB, Enrichment Map gene sets
Note: members projected from human orthologs

Genes (24):
- Agxt (alanine-glyoxylate aminotransferase)
- Alas1 (aminolevulinic acid synthase 1)
- Aldh2 (aldehyde dehydrogenase 2, mitochondrial)
- Amt (aminomethyltransferase)
- Cth (cystathionine gamma lyase)
- Dld (dihydrolipoamide dehydrogenase)
- Dmgdh (dimethylglycine dehydrogenase precursor)
- Gamt (guanidinoacetate methyltransferase)
- Gars1 (glycyl-tRNA synthetase 1)
- Gatm (glycine amidinotransferase (L-arginine:glycine amidinotransferase))
- Gcat (glycine C-acetyltransferase (2-amino-3-ketobutyrate-coenzyme A ligase))
- Gldc (glycine decarboxylase)
- Glyctk (glycerate kinase)
- Gnmt (glycine N-methyltransferase)
- Maoa (monoamine oxidase A)
- Phgdh (3-phosphoglycerate dehydrogenase)
- Psat1 (phosphoserine aminotransferase 1)
- Psph (phosphoserine phosphatase)
- Sardh (sarcosine dehydrogenase)
- Sars1 (seryl-tRNA synthetase 1)
- Sds (serine dehydratase)
- Shmt1 (serine hydroxymethyltransferase 1 (soluble))
- Shmt2 (serine hydroxymethyltransferase 2 (mitochondrial))
- Srr (serine racemase)

Pathway: Dimethylglycine Dehydrogenase Deficiency
Identifier: SMP0000242
